microRNA set: 13-prostaglandin reductase activity (GO:0036132)
Species: Homo sapiens
Database: miEAA, GO Annotations indirect mature

microRNAs (57):
hsa-let-7b-5p hsa-miR-107 hsa-miR-1262 hsa-miR-181a-5p hsa-miR-181b-5p hsa-miR-181c-5p hsa-miR-181d-5p hsa-miR-185-5p hsa-miR-192-5p hsa-miR-21-5p hsa-miR-25-3p hsa-miR-27b-3p hsa-miR-3121-5p hsa-miR-3150b-3p hsa-miR-32-5p hsa-miR-363-3p hsa-miR-367-3p hsa-miR-4262 hsa-miR-4306 hsa-miR-4428 hsa-miR-4434 hsa-miR-4516 hsa-miR-4537 hsa-miR-4644 hsa-miR-4667-3p
hsa-miR-4701-3p hsa-miR-4784 hsa-miR-4793-3p hsa-miR-500a-3p hsa-miR-508-5p hsa-miR-522-3p hsa-miR-542-3p hsa-miR-548aa hsa-miR-548ap-3p hsa-miR-548as-3p hsa-miR-548at-3p hsa-miR-548ay-3p hsa-miR-548t-3p hsa-miR-5703 hsa-miR-6512-3p hsa-miR-661 hsa-miR-6720-5p hsa-miR-6736-5p hsa-miR-6742-3p hsa-miR-6770-5p hsa-miR-6776-5p hsa-miR-6849-3p hsa-miR-6887-3p hsa-miR-7106-3p hsa-miR-765
hsa-miR-766-3p hsa-miR-767-5p hsa-miR-769-5p hsa-miR-7703 hsa-miR-92a-3p hsa-miR-92b-3p hsa-miR-93-5p
